NAD+ binding
Arabidopsis thaliana, Gene Ontology annotations

Binding to the oxidized form, NAD, of nicotinamide adenine dinucleotide, a coenzyme involved in many redox and biosynthetic reactions.

Identifier: GO:0070403
Synonyms: NAD (oxidized) binding; oxidized NAD binding; oxidized nicotinamide adenine dinucleotide binding
Parent terms: is a anion binding; is a NAD binding
Aspect: molecular function
Evidence codes: IBA biological aspect of ancestor; IDA direct assay; IEA electronic annotation; ISS sequence or structural similarity

Genes annotated directly (4):
- AK-HSDH II (aspartate kinase-homoserine dehydrogenase ii): enables, ISS
- AK-HSDH I (aspartate kinase-homoserine dehydrogenase i): enables, ISS
- AT5G60280 (Concanavalin A-like lectin protein kinase family protein): enables, IDA PMID:28722654
- IMD2 (isopropylmalate dehydrogenase 2): enables, IDA PMID:27137927

Genes annotated directly: enables, IEA (8):
- AT2G28755 (UDP-D-glucuronate carboxy-lyase-like protein)
- SRT1 (sirtuin 1)
- SRT2 (sirtuin 2)
- AIM1 (Enoyl-CoA hydratase/isomerase family)
- MFP2 (multifunctional protein 2)
- AT5G34930 (arogenate dehydrogenase)
- AT1G15710 (prephenate dehydrogenase family protein)
- AT3G15290 (3-hydroxyacyl-CoA dehydrogenase family protein)

Genes annotated directly: enables, IEA; IBA (6):
- UXS5 (UDP-XYL synthase 5)
- UXS4 (UDP-xylose synthase 4)
- UXS3 (UDP-glucuronic acid decarboxylase 3)
- AUD1 (NAD(P)-binding Rossmann-fold superfamily protein)
- UXS6 (UDP-XYL synthase 6)
- UXS1 (UDP-glucuronic acid decarboxylase 1)
